Organism: Rattus norvegicus
Source: Alliance of Genome Resources disease annotations
Evidence codes: IEA electronic annotation

Associated genes (1):
- Homer2 (homer scaffold protein 2): implicated via orthology, IEA based on HOMER2 (Hsa)

Disease: autosomal dominant nonsyndromic deafness 68
An autosomal dominant nonsyndromic deafness that has material basis in mutation in the HOMER2 gene on chromosome 15q25.
Identifier: DOID:0110589
Synonyms: autosomal dominant deafness 68; AUTOSOMAL DOMINANT NONSYNDROMIC HEARING LOSS 68; DFNA68; HOMER2-related condition
Parent terms: is a autosomal dominant nonsyndromic deafness
